microRNA set: RP11-319G9.3
Species: Homo sapiens
Database: miEAA, NPInter mature

microRNAs (3):
- hsa-miR-300
- hsa-miR-340-5p
- hsa-miR-381-3p
